Chorionic_villus
Homo sapiens, Enrichr library Jensen TISSUES

Set type: genes or proteins expressed in a tissue or cell type
Resource: http://tissues.jensenlab.org/

Genes (21):
- UROD (uroporphyrinogen decarboxylase)
- CYP21A2 (cytochrome P450 family 21 subfamily A member 2)
- MOCS1 (molybdenum cofactor synthesis 1)
- CTBS (chitobiase)
- LGALS1 (galectin 1)
- RHCE (Rh blood group CcEe antigens)
- COL7A1 (collagen type VII alpha 1 chain)
- PAPPA (pappalysin 1)
- LAMB3 (laminin subunit beta 3)
- PLAC4 (placenta associated 4)
- DMD (dystrophin)
- SRY (sex determining region Y)
- AFP (alpha fetoprotein)
- DHCR7 (7-dehydrocholesterol reductase)
- STC1 (stanniocalcin 1)
- FMR1 (fragile X messenger ribonucleoprotein 1)
- ST14 (ST14 transmembrane serine protease matriptase)
- RHD (Rh blood group D antigen)
- MIR4497 (microRNA 4497)
- HTRA4 (HtrA serine peptidase 4)
- HLA-G (major histocompatibility complex, class I, G)
